# Adducted thumb

Organism: Homo sapiens
Source: Enrichr library DisGeNET
Set type: genes associated with a disease
Resource: https://www.disgenet.org

Genes (33):
- ADGRG6 (adhesion G protein-coupled receptor G6)
- ALDH18A1 (aldehyde dehydrogenase 18 family member A1)
- ALG3 (ALG3 alpha-1,3- mannosyltransferase)
- ANKLE2 (ankyrin repeat and LEM domain containing 2)
- AP4M1 (adaptor related protein complex 4 subunit mu 1)
- CHST14 (carbohydrate sulfotransferase 14)
- COL12A1 (collagen type XII alpha 1 chain)
- COL6A1 (collagen type VI alpha 1 chain)
- COL6A2 (collagen type VI alpha 2 chain)
- COL6A3 (collagen type VI alpha 3 chain)
- CRLF1 (cytokine receptor like factor 1)
- CRPPA (CDP-L-ribitol pyrophosphorylase A)
- DSE (dermatan sulfate epimerase)
- ECEL1 (endothelin converting enzyme like 1)
- ERCC1 (ERCC excision repair 1, endonuclease non-catalytic subunit)
- FBN1 (fibrillin 1)
- FBN2 (fibrillin 2)
- KCNH1 (potassium voltage-gated channel subfamily H member 1)
- L1CAM (L1 cell adhesion molecule)
- LIFR (LIF receptor subunit alpha)
- MYBPC1 (myosin binding protein C1)
- MYH3 (myosin heavy chain 3)
- NALCN (sodium leak channel, non-selective)
- NEK9 (NIMA related kinase 9)
- PHGDH (phosphoglycerate dehydrogenase)
- RBM8A (RNA binding motif protein 8A)
- RFT1 (RFT1 glycolipid translocator homolog)
- SLC9A6 (solute carrier family 9 member A6)
- TAPT1 (transmembrane anterior posterior transformation 1)
- TNNI2 (troponin I2, fast skeletal type)
- TNNT3 (troponin T3, fast skeletal type)
- TPM2 (tropomyosin 2)
- UBA1 (ubiquitin like modifier activating enzyme 1)
